microRNA set: extracellular membrane-bounded organelle (GO:0065010)
Species: Mus musculus
Database: miEAA, GO Annotations indirect mature

microRNAs (1):
- mmu-miR-122-5p
